Ferroptosis drivers, FerrDb: gene and evidence
Organism: Homo sapiens
Each line gives the evidence, then the gene.

Inhibition of PDE4 Decreased Ferroptosis to Alleviate Colitis In Vivo [PDE4C inhibits (PKA/CREB), (PKA/CREB) inhibits Ferroptosis; validated; PMID 37501933] -> PDE4C
Inhibition of PDE4 Decreased Ferroptosis to Alleviate Colitis In Vivo [PDE4D inhibits (PKA/CREB), (PKA/CREB) inhibits Ferroptosis; validated; PMID 37501933] -> PDE4D
Mechanistically, RBMS1 overexpression inhibited HCC cell growth by attenuating the expression of glutathione peroxidase 4 (GPX4) and further facilitated ferroptosis in vitro and in vivo [RBMS1 promotes Ferroptosis; validated; PMID 36989117] -> RBMS1
CircIDE enhances ferroptosis and attenuates proliferation of HCC cells via miR-19b-3p/RBMS1 axis [CircIDE inhibits MiR-19b-3p, MiR-19b-3p inhibits RBMS1, RBMS1 promotes Ferroptosis; validated; PMID 36989117] -> CircIDE
Cytosolic POMC induces ER stress and ferroptosis by accelerating CMA-mediated Gpx4 degradation [POMC inhibits GPX4, GPX4 inhibits Ferroptosis; validated; PMID 37421621] -> POMC
Inhibition of MALT1 reduces ferroptosis in rat hearts following ischemia/reperfusion via enhancing the Nrf2/SLC7A11 pathway [MALT1 inhibits (Nrf2/SLC7A11), (Nrf2/SLC7A11) inhibits Ferroptosis; validated; PMID 37146710] -> MALT1
Depletion of Igfbp7 alleviates zebrafish NAFLD progression through inhibiting hepatic ferroptosis [IGFBP7 promotes Ferroptosis; validated; PMID 37714372] -> IGFBP7
TRIM3 facilitates ferroptosis in non-small cell lung cancer through promoting SLC7A11/xCT K11-linked ubiquitination and degradation [TRIM3 inhibits SLC7A11, SLC7A11 inhibits Ferroptosis; validated; PMID 37978273] -> TRIM3
Importantly, SNAI3-AS1 enhances the anti-tumor activity of erastin by promoting ferroptosis both in vitro and in vivo [SNAI3-AS1 inhibits SND1, SND1 promotes Nrf2, Nrf2 inhibits Ferroptosis; validated; PMID 37202791] -> SNAI3-AS1
The knockdown of lnc-MRGPRF-6:1 could alleviate ox-LDL-induced ferroptosis in macrophages [lnc-MRGPRF-6:1 inhibits GPX4, GPX4 inhibits Ferroptosis; validated; PMID 37621767] -> lnc-MRGPRF-6:1
FDX1 was a novel ferroptosis promoter in Leydig cells [FDX1 promotes Ferroptosis; validated; PMID 37517308] -> FDX1
Functional experiments reveal that RUNX3 can induce ferroptosis of GBC cells in vitro and in vivo [RUNX3 promotes ING1, ING1 promotes p53, p53 inhibits SLC7A11, SLC7A11 inhibits Ferroptosis; validated; PMID 37156453] -> RUNX3
CircCmss1 activates ferroptosis by binding the transcript factor EIF4A3 and up-regulating TfR1 expression [CircCmss1 promotes EIF4A3, EIF4A3 promotes TfR1, TfR1 promotes Ferroptosis; validated; PMID 37352916] -> CircCmss1
Upregulating miR-181b promotes ferroptosis in osteoarthritic chondrocytes by inhibiting SLC7A11 [MIR181B1 inhibits SLC7A11, SLC7A11 inhibits Ferroptosis; validated; PMID 37932746] -> MIR181B1
Upregulating miR-181b promotes ferroptosis in osteoarthritic chondrocytes by inhibiting SLC7A11 [MIR181B2 inhibits SLC7A11, SLC7A11 inhibits Ferroptosis; validated; PMID 37932746] -> MIR181B2
FMO1 upregulates ferroptosis by suppressing PPARα in NAFLD, which leads to the dysregulation of lipid metabolism [FMO1 inhibits PPARα, PPARα inhibits Ferroptosis; validated; PMID 37553313] -> FMO1
Correspondingly, these results indicate that decreased PTBP1 expression reduced the sensitivity to ferroptosis [PTBP1 promotes NCOA4, NCOA4 promotes Ferroptosis; validated; PMID 36660932] Correspondingly, these results indicate that decreased PTBP1 expression reduced the sensitivity to ferroptosis [PTBP1 promotes NCOA4, NCOA4 promotes Ferroptosis; validated; PMID 36660932] Bone marrow mesenchymal stem cells with PTBP1 knockdown protect against cerebral ischemia-reperfusion injury by inhibiting ferroptosis via the JNK/P38 pathway in rats [PTBP1 promotes Ferroptosis; validated; PMID 39306318] -> PTBP1
Our data suggest that NMDAR activation regulates the expression of iron metabolism-related genes by promoting calcium influx, increasing nNOS and IRP1 expression, and increasing iron deposition by affecting cellular iron homeostasis, ultimately leading to mitochondrial damage, mitochondrial dysfunction, and ferroptosis [NMDAR promotes Ferroptosis; validated; PMID 37451346] -> NMDAR
SET7 promotes cellular ferroptosis dependent of its methyltransferase activity [SETD7 inhibits OTUB1, OTUB1 inhibits Ferroptosis; validated; PMID 36822329] -> SETD7
mTOR inhibition suppresses salinomycin-induced ferroptosis in breast cancer stem cells by ironing out mitochondrial dysfunctions [MTOR promotes Ferroptosis; validated; PMID 37968262] -> MTOR
ZRANB1 promotes ferroptosis via SLC7A11 [ZRANB1 inhibits SLC7A11, SLC7A11 inhibits Ferroptosis; validated; PMID 37831441] -> ZRANB1
REST knockdown reduced ferroptosis in HR model [REST inhibits GCLM, GCLM inhibits Ferroptosis; validated; PMID 37288660] -> REST
AhR inhibition attenuated hepatic ferroptosis and improved survival of hMSCs [AHR promotes STAT3, STAT3 promotes Ferroptosis; validated; PMID 37538043] Targeting AhR suppresses hepatocyte ferroptosis in MASH by regulating the Pten/Akt/β catenin axis [AHR promotes Pten, Pten promotes Akt, Akt promotes βcatenin, βcatenin promotes Ferroptosis; deduced; PMID 39672276] -> AHR
EP300 promotes ferroptosis via HSPA5 acetylation in pancreatic cancer [EP300 inhibits HSPA5, HSPA5 inhibits Ferroptosis; validated; PMID 37696842] -> EP300
DACT3-AS1 conferred sensitivity to oxaliplatin by inducing ferroptosis in GC cells [DACT3-AS1 inhibits miR-181a-5p, miR-181a-5p inhibits SIRT1, SIRT1 promotes Ferroptosis; validated; PMID 36764075] -> DACT3-AS1
